Organism: Macaca mulatta
Source: Gene Ontology annotations
Aspect: cellular component
Evidence codes: IBA biological aspect of ancestor; IEA electronic annotation

Genes annotated directly (3):
- SRI (sorcin): colocalizes with, IEA
- CYB561 (cytochrome b561): located in, IEA | is active in, IBA
- ANXA7 (annexin A7): colocalizes with, IEA

Genes annotated directly: located in, IEA (6):
SLC17A9, SYT2, ATP8A1, DBH, SYT1, DNAJC5

GO term: chromaffin granule membrane
The lipid bilayer surrounding a chromaffin granule, a specialized secretory vesicle found in the cells of adrenal glands and various other organs, which is concerned with the synthesis, storage, metabolism, and secretion of epinephrine and norepinephrine.
Identifier: GO:0042584
Parent terms: is a secretory granule membrane; part of chromaffin granule
